Set: complete embryonic lethality at implantation
Species: Mus musculus (genes given as human orthologs)
Database: Harmonizome dataset MPO Gene-Phenotype Associations
Description: death of all organisms of a given genotype in a population at the point of implantation (Mus: E4.5) (Mammalian Phenotype Ontology, MP_0011093)
Link: http://www.informatics.jax.org/searches/Phat.cgi?id=MP:0011093
Set type: phenotype
Association: gene-phenotype associations from phenotyping studies of knockout mice
Measurement: association by various assays depending on phenotype

Genes (21):
ACTB, ASIP, B3GALNT1, CNOT3, DSG2, EGFR, FLII, HSPA5, KLF5, MBTPS1, MCL1, NUSAP1, PAFAH1B1, PKM, SMARCB1, TBP, THOC1, TOPBP1, TYR, VEZT, ZNF830
